# Paraventricular hypothalamic nucleus, parvicellular division, medial parvicellular part, dorsal zone

Organism: Mus musculus
Source: Enrichr library Allen Brain Atlas
Set type: genes expressed above or below the brain average in a brain structure
Resource: http://www.brain-map.org/

Up-regulated or higher (301):
Aatf, Abat, Acads, Acadsb, Acadvl, Acap1, Adamts12, Adgrg1, Afp, Ahcy, Aida, Aldh4a1, Amhr2, Amy2b, Anapc4, Angpt1, Ankrd1, Hap1, Apoa5, Arhgap27, Arhgap36, Arl10, Art5, Asb4, Asl,
Atad5, Ate1, Atoh1, Atp13a4, Atp13a5, Avp, Bahcc1, Baiap3, Bcap31, Bscl2, Bub3, C16ORF52, C17ORF80, C17ORF89, C1ORF54, C2ORF57, Cadm1, Calb1, Calb2, Calcr, Camsap1, Canx, Caprin2, Cartpt, Cbln4,
Ccdc180, Ccdc82, Ccnc, Cd200, Cd99l2, Cdh1, Cfap100, Cfap52, Cgref1, Chrm5, Clcn5, Cldn5, Clec1b, Cnga4, Cnn2, Commd8, Coq8b, Crh, Cst3, CTSV, Ctxn2, CYP2J2, Dapl1, Dcaf7, Ddr1,
Ddx39a, Cr2, Disp3, Dlk1, Dnai3, Dnajb9, Dnajc10, Dnajc11, Dync2h1, Dynlrb1, Dynlt4, Ece2, Ednra, Efcab9, Endog, Epm2aip1, Ern1, Erp29, Erp44, Esr1, Esr2, Etfa, Exoc3, Exosc6, Fads2,
Fah, Faim2, Fam20b, Fbxo10, Fcrla, Fezf1, Fhl1, Fign, Fis1, Fktn, Foxj1, Frat1, Frmpd2, Fxyd6, Gabrg1, Gabrq, Gad2, Gal, Galr1, Gap43, Get1, Gja1, Gjd4, Glg1, Glp1r,
Gnai2, Gnl3l, Gns, Got1l1, Gpld1, Gpr101, Gpr50, Gprc5c, Gps1, Gpx3, Grap, Grb10, Grtp1, Gtf2h2, Ngb, Hoxb8, Hsp90b1, Huwe1, Hyou1, Ifne, Ift172, Igsf8, Il27ra, Il4ra, Ints8,
Isl1, Itih3, Kcna5, Kcnmb1, Kcnq1, Krt8, Laptm5, Lbx1, Lfng, LOC100507656, LOC728392, LOC728763, Lrrc36, Ly6h, Ly96, Mageh1, Magel2, Maob, Mapk15, Marchf7, Mesd, Mmp25, Mrgpre, Mrgprx3-ps, Mzf1,
N4bp2, Napepld, Ncam1, Ndufa2, Nenf, Neu2, Nktr, Nnat, Nova1, Nrsn1, Odad4, Oprd1, Oprm1, Otp, Oxt, Parp8, Pcbp4, Pcdh17, Pcsk1, Pcsk1n, Pdia3, Pdxk, Peg10, Pgrmc1, Pgrmc2,
Pitpnm1, Plekhg1, Pmch, Podxl2, Prmt2, Prpf4, Psmb4, Pusl1, Qpctl, Rbbp6, Rbm6, Rcn1, Rcn2, Rdh14, Reln, Rest, Retreg1, Rgs10, Rgs5, Rhbdd2, Rimklb, Rnpc3, Rpl10, Rpl19, Rpl35,
Rpn1, Rps11, Rps12, Rps15a, Rps2, Rps3, Rs1, Rsbn1l, Rxfp3, Samsn1, Scg2, Sec61g, Sema6c, Sgms1, Siglecl1, Sim1, Six3, Slc17a9, Slc33a2, Slc37a1, Slc41a1, Slc6a11, Slc7a5, Slc9a3, Slitrk6,
Sncg, Snx14, Spag16, Spcs2, Spint2, Srp72, Ssh3, Sst, Stard3nl, Stard4, Sult6b1, Surf4, Tbc1d8b, Tent5a, Th, Thsd7b, Tial1, Tkt, Tm4sf20, Tmco1, Tmed3, Tmed4, Tmem106c, Tmem176a, Tmem176b,
Tmem41a, Tmx1, Tmx4, Trh, Trim45, Tro, Trp53bp1, Tspan32, Ttll8, Ucn3, Use1, Vat1, Vat1l, Vax1, Vti1b, Wdr86, Wsb1, Xbp1, Zcchc12, Zdbf2, Zfp280d, Zfp57, Zfp667, Zmym3, ZNF519,
Zswim2

Down-regulated or lower (300):
Cela2a, Exoc2, Taf2, Stab2, Siah2, Tiprl, Or6b1, Tgfbr2, Nudt6, Rnf144b, Ptpmt1, Grhpr, S100a14, LOC100505767, Trim38, Fbxw9, Polr2h, C9ORF43, Gml, Manea, C1ORF56, Armc3, Cdx4, Gnpnat1, Hnrnph2,
C7ORF62, Mrpl46, B4galnt3, Clip1, Efl1, Pxmp4, Skic3, Cby2, Ranbp17, Dhps, Abcc1, Depdc1a, Wfikkn1, Magea10, Mamdc2, Micos10, Crb2, Zik1, Dtl, Knl1, Zfp422, Ccna1, Fpr2, Ocstamp, Sgms2,
Clec12b, Il4i1, Marchf10, Ankrd33, Ccnb2, Polr1f, C19ORF67, Orc1, Mlxip, Ipp, Hapln1, Nat8, Tbx22, TAS2R14, Ccdc157, Klhl6, Heatr3, Mutyh, Ccr7, Arhgap15, LOC101928761, Hoxb9, Saxo4, Hoxa6, Actr6,
Chad, Lcp2, C11ORF88, Hltf, Faf1, Tbp, Cfap251, Mthfd2l, Arl14, Nr4a2, Otc, Rrp1b, Mab21l3, Fam98a, Spin4, Hk3, Or1l8, Kif17, SLC22A25, Apobec4, Fbxo27, Xpot, Ddx19a, Spic, Rab44,
Mmp2, Lrrc56, Eri2, Ang, Cxcr6, Dpp7, Gcdh, Nrn1l, Itgb4, Ppie, Mblac2, Erich6b, C10ORF107, Tbx19, Hmgcl, Irf4, Rpa3, Lrrc52, Rpf1, Lrrc39, Tbc1d22a, C16ORF86, Gpr150, Acot1, Tmem37,
Fam3b, C8ORF58, Ggt6, Mark2, Smad3, Slc37a2, Pinx1, Arl6ip6, Ankrd29, Tgfbr3, Cplx3, CYP2C8, Myo5b, Plek, Hsd17b1, Gldn, Ptpre, Rtl4, Icam4, Pfkfb1, Chd9, C19ORF18, Slc37a4, Snx7, Pin4,
Jakmip2, Krt71, Tex12, Zwilch, Lrrc66, Vnn1, Gpr18, Mrpl33, Tmem42, Traf3, Mia2, Btbd16, C15ORF61, Rab23, Iqcg, F9, Ubr7, Ecm1, Spry3, Oaz3, Apoa2, Dnai1, Tcaf2, Ccdc93, Apaf1,
Tnni2, REN, Hyal2, Acsm4, Nmrk2, Apobec2, Anxa1, Pabpc1l, Zfp710, Plk1, Cpb1, Cpa2, Mro, Eif5b, Caln1, Ift122, Ier5, Nol8, Sigmar1, Taar2, Tmtc2, Arhgap30, Esco2, Pdzd8, Fanca,
Cd14, Stk33, Mknk2, Rbpjl, Mfsd8, Rnf182, C8b, Fsip1, Mcm5, Or2c1, Styk1, Rxfp4, Tmed5, Actrt2, Pex26, Uba1, Trim47, Stat5a, Ldhc, Napsa, Plin3, Chit1, Crygd, Dio3, Pgap3,
Ikzf5, Myo6, Ubxn11, Nkain3, Ffar3, Man2a1, Ttll6, Plscr5, Prkd2, Or6k2, Cd40lg, Bnip1, Tas1r2, Neto2, Acot4, Spata3, Slc30a8, Cldnd2, Zdhhc3, Lamtor3, Epha2, Tfdp2, Actl7a, Bri3, Foxred2,
Smad6, Zbtb43, Nlrp12, Arhgef19, Lrrk1, Gins3, C6ORF163, Mcc, Aadacl4, Ptafr, Lrba, C8ORF59, Hoxd1, Cyb5d2, C7ORF34, Ints6l, Polr1b, Asgr1, Pou2f3, Mpp7, Pop1, Prkag3, Upk1b, Def6, Slc41a2,
Acbd7, A4gnt, Osr1, Ankle1, Zdhhc12, Fkbp7, Dna2, Ubap1, Ctbs, Ube2b, Sesn2, Hspb1, Sertad3, Atg14, Hspb2, Septin12, Tmem60, Lactb, Gna13, Uqcrq, C17ORF104, Wdr19, Adamts13, Gpsm3, Duoxa2
